Organism: Mus musculus
Source: CellMarker 2.0
Tissue: Lung
Condition: normal

Marker genes (40):
- Adgre1 (adhesion G protein-coupled receptor E1): reported as F4/80; experiment (PMID 17320037, 18336729, 19173740, 24318110, 27584018, 30872492, 31829999, 32127444, 34413303)
- Arg1 (arginase, liver): reported as Arg-1; experiment (PMID 25447055, 27044818); review (PMID 30536712)
- C5ar1 (complement component 5a receptor 1): experiment (PMID 34413303)
- Ccl7 (C-C motif chemokine ligand 7): experiment (PMID 34446466)
- Cd14 (CD14 antigen): experiment (PMID 33397719)
- Cd200r1 (CD200 receptor 1): reported as CD200R; experiment (PMID 25880560)
- Cd68 (CD68 antigen): experiment (PMID 34389631, 35057792)
- Chil3 (chitinase-like 3): experiment (PMID 33031383)
- Csf1r (colony stimulating factor 1 receptor): experiment (PMID 35057792)
- Csf3r (colony stimulating factor 3 receptor): reported as Cd114; experiment (PMID 35057792)
- F4: review (PMID 30536712)
- Fabp1 (fatty acid binding protein 1, liver): experiment (PMID 33599610)
- Fcgr1 (Fc receptor, IgG, high affinity I): experiment (PMID 34389631)
- Fcgr2b (Fc receptor, IgG, low affinity IIb): reported as CD32; review (PMID 30536712)
- Fcgr3 (Fc receptor, IgG, low affinity III): reported as CD16; review (PMID 30536712)
- Igf1 (insulin-like growth factor 1): experiment (PMID 33031383)
- Il10 (interleukin 10): experiment (PMID 27044818)
- Il1b (interleukin 1 beta): experiment (PMID 34446466)
- Il6 (interleukin 6): experiment (PMID 34446466)
- Itgam (integrin alpha M): experiment (PMID 12960339, 25761875, 29884181, 31829999); review (PMID 30536712)
- Itgax (integrin alpha X): experiment (PMID 12960339, 29884181, 31829999, 32127444, 34292313)
- Lgals3 (lectin, galactose binding, soluble 3): experiment (PMID 30721157)
- Ly6c1 (lymphocyte antigen 6 family member C1): experiment (PMID 33397719)
- Mafb (MAF bZIP transcription factor B): experiment (PMID 34193535)
- Marco (macrophage receptor with collagenous structure): experiment (PMID 30721157)
- Mertk (MER proto-oncogene tyrosine kinase): experiment (PMID 30721157, 30872492, 34292313)
- Mgl2 (macrophage galactose N-acetyl-galactosamine specific lectin 2): experiment (PMID 33031383)
- Mmp12 (matrix metallopeptidase 12): experiment (PMID 34446466)
- Mrc1 (mannose receptor, C type 1): reported as CD206; experiment (PMID 25880560, 33031383, 33599610)
- Nos2 (nitric oxide synthase 2, inducible): review (PMID 30536712)
- Ptprc (protein tyrosine phosphatase receptor type C): experiment (PMID 34446466)
- Retnla (resistin like alpha): experiment (PMID 33031383)
- Siglec-F: experiment (PMID 34413303)
- SiglectF: experiment (PMID 31829999)
- Tlr4 (toll-like receptor 4): experiment (PMID 34446466)
- Tnf (tumor necrosis factor): experiment (PMID 34446466)
- Vegfa (vascular endothelial growth factor A): experiment (PMID 27044818)
- Ym-1: experiment (PMID 25447055)
- YM-1: experiment (PMID 27044818)
- Zfp120 (zinc finger protein 120): reported as F80; review (PMID 30536712)

Cell type: Macrophage, Lung
Cell Ontology: CL:0000235
Papers: Dynamics of macrophage cell populations during murine pulmonary tuberculosis. Journal of immunology (Baltimore, Md. : 1950) 2003 (PMID 12960339) | Modulation of the chemokines KC and MCP-1 by 2,3,7,8-tetrachlorodibenzo-p-dioxin (TCDD) in mice. Archives of biochemistry and biophysics 2007 (PMID 17320037) | Pulmonary exposure to carbon black nanoparticles increases the number of antigen-presenting cells in murine lung. International journal of immunopathology and pharmacology 2008 (PMID 18336729) | Impact of interleukin-6 on hypoxia-induced pulmonary hypertension and lung inflammation in mice. Respiratory research 2009 (PMID 19173740) | PEDF expression regulates the proangiogenic and proinflammatory phenotype of the lung endothelium. American journal of physiology. Lung cellular and molecular physiology 2013 (PMID 24318110) | In vivo depletion of CD206+ M2 macrophages exaggerates lung injury in endotoxemic mice. The American journal of pathology 2014 (PMID 25447055) | Macrophages are needed in the progression of tuberculosis into lung cancer. Tumour biology : the journal of the International Society for Oncodevelopmental 2015 (PMID 25761875) | Toxin-induced necroptosis is a major mechanism of Staphylococcus aureus lung damage. PLoS pathogens 2015 (PMID 25880560)
